GO term: Fas-activated serine/threonine kinase activity
Species: Danio rerio
Database: Gene Ontology annotations
Description: Catalysis of the reaction: ATP + Fas-activated serine/threonine protein = ADP + Fas-activated serine/threonine phosphoprotein.
Identifier: GO:0033867
Parent terms: is a protein serine/threonine kinase activity
Aspect: molecular function
Evidence codes: IEA electronic annotation

Genes annotated directly (1):
- fastk (Fas activated serine/threonine kinase): enables, IEA
